# hsa-miR-494-3p

Organism: Homo sapiens
Source: ENCORI (starBase), predicted sites supported by Argonaute CLIP-seq

Targets (2263):
A1CF, AAK1, AAMP, AARSD1, AASDHPPT, ABCC5, ABCF2, ABHD17B, ABHD17C, ABHD18, ABHD2, ABI3BP, ABL1, ABL2, ABLIM1, ABRACL, AC004223.3, AC010422.8, AC068547.1, AC087721.2, AC093525.2, AC098850.3, AC116366.1, AC139491.7, AC244197.3,
ACADM, ACADSB, ACBD3, ACER3, ACSL4, ACTR10, ACTR3, ACTR8, ADA2, ADAM10, ADAM9, ADAMTS1, ADAR, ADCY6, ADGRF5, ADGRL2, ADGRL4, ADO, ADSS2, AFAP1, AFDN, AFF1, AFF4, AFG2A, AGFG1,
AGO1, AGO4, AGPAT3, AGPAT5, AGPS, AGRN, AHCTF1, AHCYL1, AHCYL2, AHNAK, AHNAK2, AHR, AK2, AK5, AKAP10, AKAP13, AKAP17A, AKAP8, AKIRIN1, AKR1B1, AL049844.1, AL121594.1, AL121758.1, AL135905.2, AL139011.2,
AL358113.1, ALDH1B1, ALDH5A1, ALG10, ALG10B, ALG8, ALKBH5, AMD1, AMMECR1L, AMOTL1, ANGEL1, ANK2, ANK3, ANKFY1, ANKRD11, ANKRD17, ANKRD40, ANKRD50, ANKRD52, ANKS1A, ANKS1B, ANO6, ANP32A, ANP32E, ANXA11,
ANXA2R, AP000944.5, AP1G1, AP2B1, AP3M1, AP3S1, API5, APLP1, APLP2, APP, APPL1, APPL2, AQP3, AQP4, AR, ARCN1, AREL1, ARF1, ARF3, ARF4, ARF6, ARFGEF3, ARHGAP29, ARHGAP35, ARHGAP5,
ARHGEF12, ARHGEF17, ARHGEF6, ARHGEF7, ARID1A, ARID2, ARID4B, ARID5B, ARIH2, ARK2N, ARL2BP, ARL4D, ARL5A, ARL5B, ARL6IP1, ARL6IP5, ARL6IP6, ARL8A, ARL8B, ARLN, ARMCX2, ARPC2, ARPC4, ARPC5, ARPP19,
ARSJ, ASAP1, ASAP2, ASB1, ASB6, ASH1L, ASPH, ASXL2, ATAD1, ATF6, ATG12, ATL2, ATL3, ATP13A3, ATP1B1, ATP1B3, ATP2A2, ATP2B1, ATP5IF1, ATP5MC2, ATP5PB, ATP6AP1, ATP6V0C, ATP6V1A, ATP7B,
ATP8A1, ATP8B2, ATP9A, ATRN, ATRNL1, ATRX, ATXN1, ATXN10, ATXN2, ATXN7L3, AVL9, AXL, AZIN1, B3GALT6, B3GLCT, B4GALT1, B4GALT6, BACH1, BAHCC1, BAIAP2, BASP1, BAZ1B, BBC3, BCAP29, BCAT1,
BCL10, BCL2, BCL2L11, BCL2L2-PABPN1, BCL7A, BCL9, BCL9L, BCORL1, BHLHE40, BICD2, BIRC5, BIRC6, BKGD, BLCAP, BLOC1S5-TXNDC5, BLOC1S6, BLTP3A, BMAL1, BMF, BMI1, BMP2K, BMPR2, BNIP2, BNIP3L, BPNT2,
BPTF, BRD10, BRD8, BRI3BP, BRMS1L, BRWD3, BSG, BTBD2, BTBD7, BTF3L4, BTG2, BTLA, BTNL9, BUB3, C11orf87, C18orf54, C19orf12, C1D, C1GALT1, C1orf198, C1orf21, C1orf52, C1S, C21orf91, C2orf68,
C4orf33, C5orf24, C6orf89, C9orf78, CA12, CACNB2, CACUL1, CACYBP, CALD1, CALM1, CALM3, CALU, CAMK1, CAMK2D, CAMK2G, CAMK2N1, CAMK4, CAMTA2, CANX, CAP1, CAPN2, CAPRIN1, CAPZA1, CARD10, CARD8,
CASC3, CASD1, CASP2, CAST, CAV1, CAV2, CBLL1, CBLN2, CBX1, CBX3, CBX4, CBX6, CCDC127, CCDC144A, CCDC186, CCDC47, CCL5, CCN2, CCNC, CCND1, CCND2, CCNE2, CCNI, CCNJL, CCNL2,
CCNT1, CCNT2, CCNY, CCNYL1, CCPG1, CCSAP, CD164, CD200, CD274, CD2AP, CD44, CD59, CD80, CD93, CD99, CDC27, CDC37L1, CDC42, CDC42BPA, CDC42EP2, CDC42SE1, CDC42SE2, CDC73, CDCA3, CDCA4,
CDCA7, CDH1, CDH11, CDH13, CDH6, CDHR1, CDK12, CDK17, CDK18, CDK6, CDKN2D, CDR2, CDS1, CDS2, CDYL2, CEBPZOS, CECR2, CELF1, CELF2, CEMIP, CEMIP2, CEP164, CEP170, CEP290, CEP85,
CEP85L, CEP97, CERK, CERS1, CERS6, CERT1, CFAP97, CGGBP1, CHAMP1, CHD1, CHD6, CHD7, CHD9, CHMP1B, CHMP4B, CHMP7, CHN1, CHP1, CHPT1, CHST1, CHST15, CHSY1, CHTF8, CIPC, CITED2,
CKS1B, CLASP1, CLASP2, CLCN3, CLDN11, CLDN5, CLEC16A, CLIC4, CLIP1, CLN6, CLPTM1, CLPTM1L, CLSTN3, CLTA, CLTC, CLUH, CMPK1, CMTM6, CNBP, CNEP1R1, CNIH4, CNN3, CNNM3, CNOT11, CNOT6,
CNOT6L, CNOT7, CNPY3, CNR1, CNST, COA4, COIL, COL12A1, COL21A1, COL4A1, COLGALT1, COPB1, COPS7A, COPS8, COQ10B, CORO1C, COX7C, COXFA4, CPA4, CPD, CPEB2, CPEB4, CPNE1, CPOX, CPSF4,
CPSF6, CREB3L2, CREB5, CREBBP, CREBL2, CREBZF, CREG2, CRY1, CRY2, CS, CSGALNACT2, CSNK1A1, CSNK1E, CSRNP2, CSRNP3, CSRP3, CTDSP1, CTDSP2, CTDSPL2, CTNNA1, CTNND2, CTR9, CTSB, CTSD, CTTNBP2NL,
CUL1, CUL4A, CUX1, CXCL12, CXCL8, CXCR4, CYB561A3, CYB5B, CYFIP1, CYFIP2, CYP1B1, CYP26B1, CYTH1, DAG1, DAZAP2, DBN1, DCAF12, DCAF17, DCAF7, DCAF8, DCAKD, DCBLD2, DCP2, DCPH1, DCTN2,
DCTN4, DCTN5, DCUN1D4, DDAH1, DDHD1, DDHD2, DDIAS, DDIT4, DDN, DDX18, DDX21, DEF8, DEGS1, DEK, DENND11, DENND5A, DEPDC1, DERL1, DERPC, DESI2, DFFA, DGKD, DHX33, DHX40, DIDO1,
DIP2B, DIRAS2, DIXDC1, DKK1, DLC1, DLD, DLG1, DLG2, DLG3, DLGAP1, DMKN, DNAJA3, DNAJB1, DNAJB6, DNAJB9, DNAJC10, DNAJC5, DNAJC6, DNM3, DNMBP, DOLPP1, DONSON, DPF2, DPT, DPYSL2,
DPYSL3, DR1, DRAM1, DSC2, DSG2, DSTN, DTD2, DUS4L-BCAP29, DUSP11, DUSP6, DYNC1I2, DYNC1LI2, DYRK2, DZIP1, DZIP3, E2F6, E2F7, EAF1, ECH1, ECT2, EDC3, EDEM1, EDEM3, EDIL3, EDN1,
EEF1A1, EFNB1, EFNB2, EFNB3, EFR3A, EGR3, EIF1, EIF1AD, EIF1B, EIF2AK2, EIF2S1, EIF2S3, EIF3B, EIF4B, EIF4E, EIF4G2, EIF5, ELAVL2, ELF1, ELF2, ELL2, ELMOD1, ELOVL2, ELOVL6, EMC1,
EMC4, EML4, ENAH, ENDOV, ENOPH1, ENPP1, ENSA, ENTPD1, ENTPD4, EOGT, EP300, EPB41L3, EPB41L4B, EPC2, EPG5, EPHA5, EPHB4, ERBIN, ERCC6L, ERH, ERLIN1, ERLIN2, ERMP1, ERO1A, ESYT1,
ESYT2, ETF1, ETNK1, ETS2, EVI5, EXD2, EXOC6, EXOC8, EXOSC8, F11R, FAM111A, FAM114A1, FAM120A, FAM135A, FAM13A, FAM167A, FAM171B, FAM177A1, FAM217B, FAM219A, FAM222B, FAM241A, FAM32A, FAM3C, FAM76B,
FAM8A1, FAM91A1, FANCD2, FAR1, FAR2, FAT1, FBLN5, FBN2, FBXL16, FBXL20, FBXL3, FBXL5, FBXO11, FBXO28, FBXO30, FBXO33, FBXO34, FBXO38, FBXO42, FBXO46, FBXO7, FBXO9, FBXW2, FDFT1, FEM1C,
FERRY3, FEZ2, FGF2, FGF5, FGFR2, FHIP1A, FHL1, FIGNL1, FKBP1A, FKRP, FLVCR1, FMN2, FMNL2, FMR1, FN3KRP, FNBP1, FNBP1L, FNIP1, FOSL1, FOXA1, FOXJ2, FOXJ3, FOXK1, FOXK2, FOXM1,
FOXN2, FOXO1, FOXO3, FOXP1, FUBP1, FUT4, FUT9, FXR1, FYCO1, FZD2, FZD3, FZD4, FZD5, FZD6, G3BP1, G3BP2, GAA, GABPA, GABRB2, GABRB3, GABRG2, GALNT1, GALNT2, GALNT3, GALNT7,
GATA4, GATAD1, GATAD2A, GBF1, GCLC, GCNT2, GDF1, GDI1, GDNF, GET4, GFM1, GFOD1, GFPT1, GFPT2, GFRA1, GGA2, GGNBP2, GGPS1, GIGYF1, GINS1, GJC1, GK5, GLCCI1, GLCE, GLI3,
GLIS3, GLO1, GLRX3, GLS, GLUD1, GLYR1, GMCL1, GMEB1, GMFB, GMNN, GNA13, GNAI1, GNAI3, GNAQ, GNAS, GNB4, GNG12, GNG4, GNPNAT1, GNS, GOLGA8A, GOLGA8B, GOLIM4, GOLM2, GOLPH3,
GOLT1B, GOPC, GOSR1, GOT2, GPC4, GPD2, GPM6B, GPNMB, GPR107, GPR137C, GPR176, GPR63, GPRASP1, GPRC5B, GPX8, GRAMD2B, GRB10, GRIN2B, GRINA, GRPEL2, GSE1, GSN, GTF2E1, GTF3C4, GTF3C6,
GUCY1A2, GXYLT1, H2AZ2, H3-3B, H3-5, HACD2, HACE1, HAPSTR1, HAS2, HAUS6, HAVCR1, HBP1, HCFC1, HDAC2, HECTD2, HEG1, HELZ, HERPUD1, HGSNAT, HHIP, HIF1A, HINT3, HIVEP2, HLA-DRB1, HM13,
HMG20A, HMGA2, HMGB3, HMGCS1, HMGN1, HMGXB4, HNRNPA2B1, HNRNPA3, HNRNPK, HNRNPLL, HNRNPR, HOXA10, HOXB9, HOXD13, HOXD8, HOXD9, HPCAL1, HPS5, HS2ST1, HSD17B11, HSD17B12, HSDL1, HSPA12A, HSPA13, HSPA4,
HSPG2, HTRA3, HYOU1, IARS1, IBA57, IBTK, ICE2, ICMT, ID1, IDH1, IDH2, IDI1, IDS, IFITM2, IFNAR2, IFT54, IFT80, IGF1, IGF1R, IGF2BP1, IGF2BP3, IGF2R, IGFBP5, IKBKB, IKZF2,
IKZF5, IL10, IL15, IL17RD, IL1RAP, IL6, IL6ST, ILF3, ILRUN, IMP3, INA, INCENP, INO80D, INPP5B, INSIG1, INSM1, INTS2, IP6K1, IPO5, IPO7, IQGAP1, IQSEC1, IRF2BP2, IRF2BPL, IRF4,
IRS2, ISCA1, ISCU, ISL1, ISOC1, IST1, ITGA6, ITGAL, ITGAV, ITGB1, ITGB8, ITPKB, ITPR1, ITPRID2, ITPRIPL2, JAK1, JAKMIP2, JARID2, JCAD, JKAMP, JMJD1C, JPH1, JPT1, JPT2, JUND,
KANK2, KANSL1, KAT6A, KATNAL1, KBTBD2, KBTBD7, KCNC4, KCNMB4, KCTD10, KCTD3, KDELR2, KDM2B, KDM3B, KDM5A, KDM5D, KDM7A, KDSR, KHDC4, KIAA1549, KIAA1549L, KIDINS220, KIF1A, KIF1C, KIF2A, KIF2C,
KIF3A, KIF4A, KIF5B, KLF11, KLF6, KLF7, KLF9, KLHL24, KLHL28, KLHL3, KLHL31, KLHL5, KLHL8, KLHL9, KMT2A, KMT2C, KMT2D, KMT5A, KMT5B, KPNA1, KPNA2, KPNA4, KRT80, L3MBTL3, LAMC1,
LAMP2, LAMP5, LAMTOR3, LAPTM4A, LARGE1, LARP6, LASP1, LCLAT1, LCOR, LDB2, LEMD2, LETMD1, LFNG, LGALSL, LHFPL2, LIF, LIFR, LIMD1, LIMD2, LIMK1, LIMK2, LIN28B, LIN7C, LITAF, LMAN1,
LMAN2, LMBR1, LMNB2, LMTK1, LNPEP, LNPK, LNX2, LONRF2, LPCAT1, LPP, LRP12, LRP6, LRPAP1, LRPPRC, LRRC58, LRRC8A, LRRC8B, LRRFIP2, LRRK2, LSM14A, LUC7L3, LUZP1, LY75, LYRM4, LYRM7,
LYSMD3, LZTFL1, MAB21L1, MACC1, MACF1, MACIR, MACROD2, MAD2L1, MAGEH1, MAGI2, MAGT1, MANEAL, MAP1B, MAP2, MAP2K4, MAP3K1, MAP3K2, MAP3K21, MAP4K4, MAP4K5, MAPK1, MAPK14, MAPK4, MAPK6, MAPK8,
MAPKAPK2, MAPRE1, MARCHF5, MARCHF7, MARCKS, MAT2A, MAX, MAZ, MB21D2, MBD2, MBNL2, MBNL3, MBOAT2, MBTD1, MBTPS2, MCC, MCF2L, MCL1, MCM3, MCM6, MCRS1, MDFIC, MDM2, MDM4, MECP2,
MED1, MED13, MED13L, MED20, MED28, MED29, MEF2C, MEGF9, MEIS1, MEIS2, MESD, METAP2, METTL16, MEX3A, MEX3C, MFAP3, MFAP3L, MFF, MFN1, MGA, MGAT1, MGAT4A, MIB1, MICOS10, MIDEAS,
MIDN, MIEF1, MIER1, MIGA1, MIMS2, MKLN1, MKNK2, MLLT1, MLLT10, MMD, MME, MMGT1, MMP15, MMP16, MN1, MNT, MOB1A, MOB1B, MOBP, MORF4L1, MORF4L2, MOSMO, MOSPD2, MRE11, MREG,
MRPL19, MRPL42, MRPS10, MRPS23, MSI1, MSI2, MSL2, MSN, MSX2, MTAP, MTCL1, MTDH, MTERF4, MTF1, MTF2, MTFR1, MTG2, MTHFD2, MTHFSD, MTMR10, MTMR12, MTMR3, MTMR9, MTSS1, MTTP,
MTURN, MTX2, MTX3, MXD1, MXD4, MYADM, MYBBP1A, MYC, MYCT1, MYH10, MYL6, MYLIP, MYO1B, MYO6, MYO9A, MYO9B, MYOF, MYRF, MZT1, N4BP1, NAAA, NAB1, NACC1, NADK2, NAMPT,
NAP1L1, NAP1L3, NAP1L4, NAPA, NAPB, NAPG, NARS1, NAV1, NAV2, NCAM1, NCAM2, NCEH1, NCK1, NCLN, NCOA2, NCOA3, NCOA4, NCOA5, NDRG4, NDST1, NDUFA5, NDUFC2, NECTIN1, NEDD4, NEGR1,
NEK7, NEMP1, NETO2, NEURL4, NF1, NFASC, NFAT5, NFATC3, NFE2L1, NFIA, NFIB, NFIC, NFIX, NFKBIB, NFKBIZ, NFX1, NFXL1, NHERF2, NHLRC2, NHSL3, NIN, NIP7, NIPA1, NIPBL, NIPSNAP2,
NIPSNAP3A, NLGN2, NMI, NMNAT2, NOC2L, NOL12, NOL4L, NONO, NOTCH1, NOTCH2, NOVA1, NPAS2, NPAT, NPLOC4, NPNT, NPR3, NPTN, NPTX1, NR1D2, NR2C2, NR4A2, NR5A2, NR6A1, NRAS, NREP,
NRP1, NRXN1, NSA2, NSD1, NSD2, NSD3, NSG2, NSL1, NSUN2, NUAK1, NUCLEOLIN, NUDT11, NUDT19, NUDT21, NUP153, NUP210, NUP58, NUP62, NUP62CL, NUSAP1, NUTF2, OAS2, OCRL, OGT, OLIG1,
ONECUT2, OPALIN, ORMDL1, ORMDL3, OSBPL3, OSBPL6, OSBPL8, OSBPL9, OSTC, OSTM1, OTUD1, OTUD3, OTUD4, OTUD7B, OXCT1, OXSR1, P4HA2, PABIR2, PABPC3, PABPN1, PACS1, PAG1, PAK1, PAK2, PALLD,
PALM2AKAP2, PAM, PAN3, PANK1, PANK3, PAPOLA, PAQR3, PARD6G, PARG, PARP11, PAWR, PAX9, PBRM1, PBX3, PCDH11X, PCDH11Y, PCDHA1, PCDHA10, PCDHA11, PCDHA12, PCDHA13, PCDHA2, PCDHA3, PCDHA4, PCDHA5,
PCDHA6, PCDHA7, PCDHA8, PCDHA9, PCDHAC1, PCDHAC2, PCGF5, PCIF1, PCMT1, PCMTD1, PCNP, PCNX4, PCOLCE2, PCSK6, PCYT1A, PDCD10, PDCL, PDE3A, PDE4B, PDE4D, PDE7A, PDGFB, PDGFC, PDIA3, PDIA4,
PDIA5, PDIA6, PDIK1L, PDLIM5, PDP1, PDP2, PDPN, PDPR, PDS5A, PDS5B, PDXK, PEA15, PEAK1, PEAR1, PECAM1, PEDS1, PEDS1-UBE2V1, PEG3, PERP, PEX11B, PEX19, PEX5, PGAP1, PGF, PGK1,
PGM2L1, PGRMC1, PHACTR2, PHAF1, PHC2, PHF10, PHF13, PHF19, PHF2, PHF20, PHF8, PHYHIPL, PI15, PIAS1, PIGT, PIGY, PIK3C2B, PIK3CD, PIK3R1, PIK3R3, PIKFYVE, PIM1, PIP4K2A, PIP4K2B, PITPNA,
PITPNB, PITPNM2, PITX2, PJA2, PKD2, PKNOX1, PKP2, PLBD2, PLD6, PLEC, PLEKHA2, PLEKHB2, PLEKHG1, PLOD2, PLSCR4, PLXNA1, PLXNA2, PLXND1, PMAIP1, PMEPA1, PNKD, PNMA2, PNPLA3, PNPLA7, POGK,
POGZ, POLDIP2, POLDIP3, POLR1G, POLR2C, POLR2M, POM121, POM121C, POU2AF1, POU2F2, PPARA, PPARGC1B, PPFIBP1, PPIG, PPIL2, PPIL4, PPM1A, PPM1B, PPP1CC, PPP1R12A, PPP2R1B, PPP2R5E, PPP3R1, PPP4R1, PPP4R2,
PPP6C, PPP6R3, PRDM1, PRDM4, PRDM6, PREPL, PRICKLE2, PRKAA2, PRKAB2, PRKACB, PRKAR1A, PRKCA, PRKCB, PRKCD, PRKCE, PRKCI, PRKG1, PRMT2, PRORP, PROS1, PROX1, PRP4K, PRPS1, PRPS2, PRR14L,
PRRC1, PRSS23, PRTG, PRXL2A, PSD3, PSEN1, PSMD10, PSMD14, PSMD5, PSMD6, PSMD7, PSME3, PTAR1, PTBP3, PTCH1, PTEN, PTGER4, PTGES3L-AARSD1, PTGFRN, PTGIS, PTGS1, PTGS2, PTP4A1, PTPN12, PTPN14,
PTPN4, PTPRE, PTPRF, PTPRS, PTTG1IP, PUM2, PURA, PWWP2A, PXMP4, PYURF, QKI, QTRT2, RAB11FIP4, RAB14, RAB1A, RAB22A, RAB31, RAB3B, RAB4A, RAB5B, RAB5IF, RAB6A, RAB6B, RAB8B, RABGAP1,
RABL2A, RABL6, RAD23B, RAD50, RAD54L2, RAD9A, RAF1, RAI14, RALB, RALGAPA1, RAMAC, RANBP2, RANBP6, RANBP9, RANGAP1, RAP1B, RAP2A, RAP2B, RAP2C, RAPGEF5, RAPH1, RASA2, RASAL2, RASGEF1B, RAVER2,
RB1, RBAK, RBBP4, RBBP6, RBBP7, RBM11, RBM12, RBM14-RBM4, RBM17, RBM18, RBM20, RBM25, RBM33, RBM38, RBM39, RBM4, RBM47, RBM7, RBMS1, RBMS3, RBPMS, RBX1, RC3H2, RCBTB1, RCC2,
RCCD1, RCL1, RDH10, RDX, RECK, REEP2, REEP5, RELCH, RERE, REST, RET, RETREG2, REV3L, RFC3, RFFL, RFK, RFWD3, RGL1, RGP1, RGS5, RHBDF1, RHOB, RHOBTB3, RHOJ, RHOT1,
RHOT2, RIF1, RIMKLB, RIMOC1, RMI2, RMND5A, RND3, RNF11, RNF111, RNF138, RNF141, RNF144B, RNF145, RNF149, RNF152, RNF169, RNF185, RNF2, RNF213, RNF34, RNF4, RNGTT, RO60, ROBO4, ROCK1,
ROR2, RORA, RP2, RPA2, RPL13, RPL15, RPRD1A, RPS14, RPS27A, RPS6KA3, RPS6KB1, RRAGD, RREB1, RRM2B, RSAD2, RSRP1, RTL10, RTN4, RUBCNL, RUFY1, RUNDC1, RUNX1, RXRA, RYBP, RYR2,
SACS, SAE1, SAMD8, SAMD9L, SAP18, SAP30, SAR1B, SARAF, SART3, SASH1, SBDS, SC5D, SCAF11, SCAMP1, SCAMP4, SCAMP5, SCARB2, SCD, SCD5, SCFD1, SCG3, SCG5, SCML1, SCML2, SCN2A,
SCRN1, SDC1, SDC2, SDC4, SDE2, SEC11A, SEC16A, SEC23IP, SEC24A, SEC24B, SEC61A1, SEC62, SEC63, SECISBP2L, SEH1L, SELENOI, SELENOT, SEMA3A, SEMA4C, SENP1, SENP3, SENP5, SEPTIN11, SEPTIN8, SEPTIN9,
SERBP1, SERP1, SERPINB9, SERPINE1, SERPINE2, SERPINH1, SERTAD3, SESN1, SESTD1, SETD3, SETD5, SETD7, SF1, SF3B1, SFSWAP, SFT2D2, SFXN1, SGCB, SGK1, SGMS1, SGMS2, SGPL1, SGTA, SH2B3, SH3BGRL2,
SH3PXD2A, SH3PXD2B, SHANK3, SHC1, SHE, SHISA5, SHOC2, SHROOM2, SHROOM4, SHTN1, SIAH2, SIGMAR1, SIK1, SIK2, SIK3, SIPA1L3, SIRT6, SIX4, SKA2, SKAP2, SKIL, SLAIN1, SLAMF6, SLC11A2, SLC12A5,
SLC16A1, SLC16A6, SLC17A7, SLC1A2, SLC22A23, SLC23A2, SLC25A13, SLC25A16, SLC25A24, SLC25A37, SLC25A39, SLC25A40, SLC25A46, SLC26A2, SLC29A2, SLC29A4, SLC2A10, SLC30A1, SLC30A10, SLC35A5, SLC35B4, SLC35F5, SLC35F6, SLC38A1, SLC38A12,
SLC38A2, SLC38A9, SLC39A1, SLC39A14, SLC39A6, SLC41A1, SLC4A7, SLC50A1, SLC5A3, SLC5A6, SLC6A6, SLC71A2, SLC7A1, SLC7A11, SLC7A2, SLC7A6, SLC8A1, SLFN11, SLFN5, SLIT2, SLTM, SMAD2, SMAD5, SMAD7, SMARCA1,
SMARCA2, SMARCAD1, SMG7, SMIM13, SMIM29, SMIM8, SMNDC1, SMUG1, SMURF1, SMURF2, SMYD1, SNAI2, SNAP91, SNIP1, SNRPB, SNRPN, SNTB2, SNX16, SNX19, SNX30, SNX9, SOAT1, SOCS3, SOCS5, SOD1,
SOD2, SON, SORBS1, SORBS2, SORL1, SORT1, SOWAHC, SOX13, SOX7, SOX9, SP3, SP6, SPARC, SPCS1, SPCS2, SPCS3, SPDL1, SPIN4, SPINT2, SPIRE1, SPPL3, SPRED1, SPRED2, SPRYD3, SPTSSA,
SQSTM1, SREK1IP1, SRFBP1, SRGAP1, SRGAP2, SRP19, SRP54, SRP72, SRP9, SRPK1, SRPK2, SRPX, SRRM2, SRSF10, SRSF2, SRSF4, SRSF7, SRXN1, SS18, SSH2, SSR3, SSX2IP, ST13, ST6GALNAC3, STAM,
STARD4, STARD7, STAT1, STAT3, STAT5B, STAU2, STC1, STEAP4, STK17A, STK17B, STK3, STK38, STK38L, STK40, STMN1, STOM, STRADB, STRN, STT3B, STUB1, STX12, STX3, STX6, STXBP3, STXBP6,
SUCO, SUGP2, SULT4A1, SUMF1, SUMO3, SUN1, SUPT16H, SUPT7L, SURF4, SUSD5, SUV39H2, SUZ12, SVIL, SVIP, SWAP70, SYDE1, SYNCRIP, SYNJ1, SYNJ2, SYNJ2BP, SYPL1, SYT1, SYT9, TACC1, TAF5L,
TAF7, TAF8, TANC1, TANC2, TAOK1, TARS3, TASOR2, TATDN2, TAX1BP1, TBC1D12, TBC1D2B, TBC1D5, TBC1D8, TBK1, TBL1X, TBL1XR1, TBX5, TCEA1, TCF4, TCF7L2, TCTN1, TDP1, TEAD1, TEK, TENM3,
TENT4A, TENT4B, TENT5A, TENT5C, TET3, TEX2, TFAM, TFAP2C, TFDP1, TFDP2, TFEC, TFPI, TFRC, TGFBR1, TGFBR3, TGIF1, TGIF2, TGIF2-RAB5IF, TGOLN2, THAP12, THAP5, THBS1, THOC5, THRAP3, THRB,
TIE1, TIGAR, TIMCC, TIMELESS, TIMM10B, TIMM17A, TIMP2, TJAP1, TJP1, TJP2, TK1, TLCD4, TM2D1, TM2D2, TM2D3, TM4SF1, TMA16, TMBIM4, TMBIM6, TMCC3, TMCO1, TMED2, TMED7, TMEFF2, TMEM100,
TMEM115, TMEM121B, TMEM123, TMEM164, TMEM165, TMEM178B, TMEM182, TMEM209, TMEM230, TMEM237, TMEM245, TMEM248, TMEM250, TMEM263, TMEM268, TMEM65, TMEM70, TMEM80, TMF1, TMOD3, TMPO, TMPRSS2, TMPRSS3, TMTC3, TMX1,
TMX2, TMX3, TMX4, TNFAIP1, TNFRSF11B, TNFRSF1B, TNKS, TNKS2, TNPO1, TNRC6A, TNRC6B, TNS1, TOB1, TOB2, TOM1L1, TOMM70, TOR1A, TP53INP1, TPP1, TPRG1L, TRA2B, TRAF3, TRAF7, TRAK2, TRAM2,
TRAPPC11, TRAPPC2, TRAPPC6B, TRIB1, TRIM2, TRIM21, TRIM25, TRIM32, TRIM33, TRIM36, TRIM37, TRIM44, TRIM8, TRIP13, TRMT112, TRPC1, TRPS1, TSC1, TSC22D1, TSC22D2, TSEN15, TSN, TSPAN13, TSPAN14, TSPAN31,
TSPYL1, TSPYL4, TSPYL5, TTC14, TTC38, TTC9C, TTN, TTPAL, TUFT1, TULP4, TWSG1, TXNDC5, TXNIP, TXNL1, TXNL4B, TYW3, UACA, UBA6, UBE2A, UBE2H, UBE2J1, UBE2Q1, UBE2R2, UBE2V1, UBE2V2,
UBE2W, UBE3A, UBFD1, UBN1, UBN2, UBQLN2, UBR1, UBR5, UBXN4, UBXN7, UCK1, UCK2, UFD1, UFM1, UHMK1, UHRF1, ULK2, UMPS, UQCR11, UQCRH, URI1, USB1, USF2, USF3, USP13,
USP14, USP31, USP36, USP37, USP47, USP48, USP6NL, USP9X, VAMP1, VAMP3, VANGL1, VAPA, VASH1, VAT1, VCAN, VCL, VCPIP1, VEGFA, VGLL3, VHL, VIM, VKORC1L1, VOPP1, VPS13A, VPS13C,
VPS26B, VPS26C, VPS36, VPS4B, VPS72, VWA8, WAC, WAPL, WASF1, WASF3, WASHC4, WASL, WBP11, WBP2, WDCP, WDFY1, WDR1, WDR20, WDR26, WDR35, WDR36, WDR37, WDR4, WDR41, WDR43,
WDR44, WDR45B, WDR82, WDR83OS, WIPF1, WNK1, WSB1, WTAP, WWC2, XIAP, XPO1, XPO4, XPOT, XRN1, YEATS2, YEATS4, YOD1, YTHDF2, YWHAB, YWHAE, YWHAG, YWHAZ, YY1AP1, Z83844.1, ZBED6,
ZBTB10, ZBTB18, ZBTB20, ZBTB33, ZBTB34, ZBTB35, ZBTB4, ZBTB41, ZBTB43, ZBTB47, ZC3H11A, ZC3H12C, ZC3H13, ZC3H4, ZC3H7A, ZC3H7B, ZC3HAV1, ZCCHC3, ZDHHC21, ZEB1, ZEB2, ZFAND5, ZFHX3, ZFHX4, ZFP91,
ZFPM2, ZFR, ZFYVE16, ZHX1-C8orf76, ZIC2, ZKSCAN1, ZMIZ1, ZMYND11, ZNF106, ZNF12, ZNF148, ZNF174, ZNF207, ZNF217, ZNF22, ZNF239, ZNF24, ZNF25, ZNF254, ZNF264, ZNF281, ZNF292, ZNF304, ZNF320, ZNF326,
ZNF367, ZNF385B, ZNF395, ZNF445, ZNF451, ZNF460, ZNF462, ZNF512B, ZNF516, ZNF543, ZNF587, ZNF599, ZNF609, ZNF620, ZNF623, ZNF639, ZNF641, ZNF652, ZNF664, ZNF678, ZNF697, ZNF704, ZNF711, ZNF740, ZNF770,
ZNF773, ZNF776, ZNF791, ZNF799, ZNF800, ZNFX1, ZNHIT6, ZRANB2, ZSCAN12, ZSWIM4, ZXDB, ZYG11B, ZZZ3
